Vascular skin abnormality
Homo sapiens, Human Phenotype Ontology gene annotations

Identifier: HP:0011276
Synonyms: Skin vascular malformation
Parent terms: is a Abnormality of the vasculature; is a Generalized abnormality of skin
Child terms with annotated genes: Cutis marmorata (77); Telangiectasia (158); Angiokeratoma (6); Urticaria (53); Subcutaneous hemorrhage (257); Prominent superficial blood vessels (32); Erythema (141); Livedo (22); Angioedema (13); Vasculitis in the skin (11)
Further genes annotated only to more specific terms: 600

Genes with this phenotype in their diseases (10):
- ODC1 (ornithine decarboxylase 1): Global developmental delay-alopecia-macrocephaly-facial dysmorphism-structural brain anomalies syndrome (ORPHA:544488, occasional)
- CCM2 (CCM2 scaffold protein): Familial cerebral cavernous malformation (ORPHA:221061, occasional)
- AGA (aspartylglucosaminidase): Aspartylglucosaminuria (ORPHA:93, occasional)
- PDCD10 (programmed cell death 10): Familial cerebral cavernous malformation (ORPHA:221061, occasional)
- AKT1 (AKT serine/threonine kinase 1): Proteus syndrome (ORPHA:744, very frequent)
- PIK3CA (phosphatidylinositol-4,5-bisphosphate 3-kinase catalytic subunit alpha): Segmental progressive overgrowth syndrome with fibroadipose hyperplasia (ORPHA:314662, frequent); Familial cerebral cavernous malformation (ORPHA:221061, occasional)
- FUCA1 (alpha-L-fucosidase 1): Fucosidosis (ORPHA:349, frequent)
- ADA2 (adenosine deaminase 2): Sneddon syndrome (ORPHA:820, very frequent)
- NEU1 (neuraminidase 1): Sialidosis type 1 (ORPHA:812, very frequent)
- KRIT1 (KRIT1 ankyrin repeat containing): Familial cerebral cavernous malformation (ORPHA:221061, occasional)
